# GO0043044 atp dependent chromatin remodeling

Organism: Homo sapiens
Source: miEAA, miRWalk GO mature

microRNAs (23):
- hsa-miR-193b-3p
- hsa-miR-24-3p
- hsa-miR-9-5p
- hsa-miR-21-5p
- hsa-let-7b-5p
- hsa-miR-877-3p
- hsa-miR-505-5p
- hsa-let-7f-5p
- hsa-miR-16-5p
- hsa-let-7a-5p
- hsa-miR-100-5p
- hsa-miR-423-3p
- hsa-miR-30b-5p
- hsa-miR-1296-5p
- hsa-miR-877-5p
- hsa-let-7c-5p
- hsa-miR-615-3p
- hsa-miR-30a-5p
- hsa-miR-1-3p
- hsa-miR-423-5p
- hsa-miR-148b-3p
- hsa-miR-424-5p
- hsa-let-7e-5p
